# Molluscum contagiosum virus subtype 1 MC076R (gene: MC076R)

Organism: Homo sapiens
Source: Enrichr library Virus-Host PPI P-HIPSTer 2020
Set type: human proteins that interact, or are predicted to interact, with a virus or viral protein
Resource: http://phipster.org/

Genes (9):
YWHAH, GRB2, YWHAB, YWHAZ, YWHAE, SFN, STAT1, YWHAQ, YWHAG
